PCBP3
Homo sapiens, miEAA, miRTarBase mature

microRNAs (2):
hsa-miR-26b-5p, hsa-miR-335-5p
